# retinitis pigmentosa 3

Organism: Homo sapiens
Source: GenCC gene-disease validity submissions

Genes (1):
- RPGR (retinitis pigmentosa GTPase regulator): definitive (x-linked, Ambry Genetics); strong (x-linked, Labcorp Genetics (formerly Invitae)) PMID:2357515 PMID:7611300; strong (x-linked, PanelApp Australia) PMID:19815619 PMID:26093275; definitive (x-linked, G2P) PMID:8673101 PMID:10094550

Identifier: MONDO:0010227
